Phenotype: Compensatory head tilt to the left shoulder
Species: Homo sapiens
Database: Human Phenotype Ontology gene annotations
Description: A tendency to tilt the head towards the left shoulder to compensate for a limitation of eye movement.
Identifier: HP:0031710
Parent terms: is a Compensatory head posture

Genes with this phenotype in their diseases (1):
- AHR (aryl hydrocarbon receptor): foveal hypoplasia 3 (OMIM:620958, 1/3)
